Organism: Homo sapiens
Source: ChEA3 tissue library, brain
Content: genes co-expressed with the factor in samples of this tissue

Co-expressed genes (300):
SKAP2, RBP1, HOXB5, HOXB1, AL133244.1, LIPK, XAGE2, HOXA3, ISL1, SACK1B, RPS20P35, HOXC5, HOXB3, FTH1P15, FREM2, NELL1, RP11-24P24.1, DUSP5P2, PBX1, ESRP1, GFRA1, MTRNR2L6, MRPS10P1, SLIT2, P2RX3,
ONECUT2, BNC1, STMN2, HAPLN1, CTB-164L20.1, SEPTIN4, GS1-184P14.2, PLSCR5, DSP, SUMO2P2, HOXD3, VGLL1, AC069513.1, PKD1L1, RP11-1217F2.9, CRABP2, HOXA5, NDUFA3P3, OR13H1, ARHGAP28, RP11-54O7.10, NREP, RP11-210K20.6, PKP2, PRTG,
SLC5A7, MLLT11, BACH2, PDLIM1, AL355480.3, RP11-98L12.2, MNX1, AC009977.1, CLDN6, RP5-884C9.3, SLIT3, MEIS1, KRT18, ACTG1P23, RP11-499O7.4, SCML4, DCX, AC107081.1, PPIAP10, SLC44A5, CDH1, WARS1, HOXD1, PLPPR1, OR5BH1P,
EPCAM, RP11-395P16.1, DSC2, ST6GAL1, WDR86, PHOX2B, GRHL2, RPL31P53, RESF1, SEMA3C, CTD-2503O16.1, AC008759.1, TRAV10, MTRNR2L2, RP11-350D17.3, DLC1, AP1M2, TCP11X2, DNAJC22, CRISP3, TMEM132E, TMSB4XP2, TMSB10P1, MTRNR2L4, CCDC60,
CRMP1, RP11-188C12.2, NDNF, CTSV, ONECUT1, TMEM176B, KRT8, RARB, AC090774.2, F11R, RP11-74B21.1, AC009963.3, RP11-34H11.6, REEP1, HOXB9, HS3ST5, RUNX1T1, HOXB6, ZSWIM6, AKR1C1, OR2L1P, RP11-157L3.6, NEFM, RFX6, GATA3,
ADGRG6, CCT8P1, ELAVL4, AC087499.7, RP11-466H18.1, CLCN5, AC079741.2, GLRA2, SACK1A, CTB-79E8.3, PCDHB2, POPDC2, ZNF462, HOXC4, CT62, NGFR, CRYGN, RP13-16H11.9, MUC4, SPSB4, ZPR1, CADM1, RP11-433O3.1, ACVR2B, KRT19,
LRRN1, CDH3, INA, ACTG1P18, CERS3, RBBP8NL, NDUFB4P3, MAP1B, NECTIN4-AS1, IL9RP4, ARHGAP36, ALPK3, ANXA3, ANXA2P2, CLDN7, SKIL, KANK4, KDM5B, COX6CP17, RP11-819M15.1, NRG1, AC008914.1, KIF26A, KRT8P30, RP11-87O11.1,
SEMA3D, NBEAL2, GLRA1, IGF2, POLR2KP1, GPC6, PSG2, DAAM1, MAML3, GJC3, ARHGEF34P, PBX3, GPR68, STK26, CCDC144NL, RP11-1113L8.6, HOXA4, CDC50B, UNC5C, TCP11X1, SERPINF2, RP11-573M3.3, SLC18A3, AC069257.6, SPINT1,
FIGNL2, CAPN14, SMARCC1, SLC38A1, EPS8L1, FGB, SERPINB9, GREB1L, MYO7A, RP11-834C11.7, CD24, LRP2, YWHAZ, FBP2, TMSB4XP1, AC009336.19, KCNIP4, HLA-DPA3, OR1L1, PLEKHA8, GRB2, TES, PALM2AKAP2, EPB41, TSHZ1,
FABP6, MTRNR2L8, C10orf95, ISL2, PAFAH1B3, S100A10, SFMBT2, CRYBG2, UBE2Q2P10, LEFTY2, KDM1A, FERMT1, DSG2, LHX3, GSK3B, BET1L, TNFSF8, UBE2Q2P4Y, UBE2Q2P5Y, MLLT3, SLC2A3, ANXA9, TNFSF15, NRIP1, TBX3,
GPR50, HOXB4, S100A11, DUSP4, IFI16, MRPS16P2, RBMS1, NXPH4, KLHL13, REG1A, SH2D4A, PRSS8, LLNLF-187D8.1, ADAMTSL4, RP6-43L17.2, ZMIZ1, JUP, AMOT, DICER1, ACSL4, PCDHA10, GPR151, CSDE1, RP11-325O24.5, RP1-223H12.5,
RP3-425C14.7, HPGD, LIN28A, PBRM1, CDC42, MEIS2, SP6, SIM1, ZSWIM5P2, MPZL1, CNST, ELAVL2, EEF1E1P1, ANO9, ENTPD4, JARID2, HDX, RP11-145O15.2, MYL6, CGN, GAB2, RBFOX2, ANKLE2, KDF1, SKAP1

Transcription factor: HOXA1 (homeobox A1)
